Organism: Homo sapiens
Source: Rat Genome Database disease ontology annotations
Evidence codes: IAGP association of genotype and phenotype

Genes annotated directly (1):
- GSX2 (GS homeobox 2): IAGP from ClinVar; IAGP from OMIM

Disease: Diencephalic-Mesencephalic Junction Dysplasia Syndrome 2
Identifier: DOID:9007719
Synonyms: DMJDS2; spastic tetraparesis, dystonia, developmental delay, and structural abnormalities of the basal ganglia
Parent terms: is a Diencephalic-Mesencephalic Junction Dysplasia Syndromes; is a Muscle Hypotonia; is a Developmental Disabilities
